Organism: Sus scrofa
Source: Gene Ontology annotations
Aspect: biological process
Evidence codes: IEA electronic annotation; ISS sequence or structural similarity

Genes annotated directly (4):
- GDPD2 (glycerophosphodiester phosphodiesterase domain containing 2): involved in, IEA
- DPP4 (dipeptidyl peptidase 4): involved in, ISS; IEA
- FAP (fibroblast activation protein alpha): involved in, IEA
- RECK (reversion inducing cysteine rich protein with kazal motifs): involved in, IEA

GO term: negative regulation of extracellular matrix disassembly
Any process that decreases the rate, frequency or extent of extracellular matrix disassembly. Extracellular matrix disassembly is a process that results in the breakdown of the extracellular matrix.
Identifier: GO:0010716
Synonyms: down regulation of extracellular matrix disassembly; down-regulation of extracellular matrix disassembly; downregulation of extracellular matrix disassembly; negative regulation of extracellular matrix breakdown; negative regulation of extracellular matrix degradation
Parent terms: is a regulation of extracellular matrix disassembly; is a negative regulation of extracellular matrix organization
Regulates: negatively regulates extracellular matrix disassembly
